CSNK1E (casein kinase 1 epsilon)
Homo sapiens, KEA3, PhosphoSitePlus 2021 library

Content: substrates from PhosphoSitePlus

Substrates (18):
- LRP6 (LDL receptor related protein 6)
- NCOA3 (nuclear receptor coactivator 3)
- PER2 (period circadian regulator 2)
- EIF4EBP1 (eukaryotic translation initiation factor 4E binding protein 1)
- PRKD2 (protein kinase D2)
- DVL2 (dishevelled segment polarity protein 2)
- SNAI1 (snail family transcriptional repressor 1)
- APC (APC regulator of Wnt signaling pathway)
- CTNNB1 (catenin beta 1)
- CDH1 (cadherin 1)
- CSNK1E (casein kinase 1 epsilon)
- DVL3 (dishevelled segment polarity protein 3)
- FZD6 (frizzled class receptor 6)
- TARDBP (TAR DNA binding protein)
- CTNND1 (catenin delta 1)
- RAD17 (RAD17 checkpoint clamp loader component)
- TRPM4 (transient receptor potential cation channel subfamily M member 4)
- TRAF3 (TNF receptor associated factor 3)
